Organism: Homo sapiens
Source: DSigDB
Evidence: text mining of abstracts

Genes named with it (2):
- HMGA1 (high mobility group AT-hook 1): PMID 22221703, 22448338, 20461755, 19896837, 24728959, 22199144
- HMGA2 (high mobility group AT-hook 2): PMID 20123068, 22221703, 22448338, 20461755, 24728959, 22199144

Compound: MEGLUTOL
